# neuro-medullary thymic epithelial cell, thymus

Organism: Homo sapiens
Source: Human Reference Atlas ASCT+B tables
Organ: thymus
References: https://doi.org/10.1126/science.aay3224; https://doi.org/10.1038/s41467-021-21346-6; Pearse G. Normal structure, function and histology of the thymus. Toxicol Pathol. 2006;34(5):504-14. doi: 10.1080/01926230600865549. PMID: 17067941.; https://doi.org/10.1080/01926230600865549; https://doi.org/10.3791/50951

Gene markers (8):
- CLDN3 (claudin 3)
- CAMK2B (calcium/calmodulin dependent protein kinase II beta)
- KIF19 (kinesin family member 19)
- NNAT (neuronatin)
- BEX1 (brain expressed X-linked 1)
- MAP1B (microtubule associated protein 1B)
- CIB2 (calcium and integrin binding family member 2)
- HES6 (hes family bHLH transcription factor 6)

Protein markers (4):
CD45-, CDR2-, EpCAM(hi), Synaptophysin+

Located in: thymus epithelium
